Atrioventricular Septal Defect
Homo sapiens, DisGeNET, all sources

UMLS: C1389018
Class: Congenital Abnormality

Score 0.3 or more (3):
- GATA6 (GATA binding protein 6)
- GATA4 (GATA binding protein 4)
- GJA1 (gap junction protein alpha 1)

Score 0.1 to 0.3 (17):
GDF1, TBX1, TBX5, NKX2-5, GATA1, PTPN11, SMARCA4, TRIO, CDC45, PUF60, INTU, ANKRD11, SMARCAL1, WDPCP, HDAC8, NKX2-6, HYLS1

Score below 0.1, mostly text-mined (38):
- CRELD1 (CRELD disulfide isomerase 1)
- BMP2 (bone morphogenetic protein 2)
- BMP4 (bone morphogenetic protein 4)
- PITX2 (paired like homeodomain 2)
- TBX2 (T-box transcription factor 2)
- HEY2 (hes related family bHLH transcription factor with YRPW motif 2)
- ACVR1 (activin A receptor type 1)
- CASP3 (caspase 3)
- RUNX2 (RUNX family transcription factor 2)
- ACE (angiotensin I converting enzyme)
- ETV5 (ETS variant transcription factor 5)
- HTC2 (hypertrichosis 2 (generalized, congenital))
- IL1B (interleukin 1 beta)
- MDM4 (MDM4 regulator of p53)
- MTR (5-methyltetrahydrofolate-homocysteine methyltransferase)
- NFATC1 (nuclear factor of activated T cells 1)
- SLC19A1 (solute carrier family 19 member 1)
- SNAI1 (snail family transcriptional repressor 1)
- SOX9 (SRY-box transcription factor 9)
- TFAP2B (transcription factor AP-2 beta)
- AVSD1 (atrioventricular septal defect 1)
- ZIC3 (Zic family zinc finger 3)
- HAND2 (heart and neural crest derivatives expressed 2)
- MED12 (mediator complex subunit 12)
- IFT27 (intraflagellar transport 27)
- CEMIP2 (cell migration inducing hyaluronidase 2)
- AUTS2 (activator of transcription and developmental regulator AUTS2)
- IFT172 (intraflagellar transport 172)
- FOXP1 (forkhead box P1)
- BAZ2B (bromodomain adjacent to zinc finger domain 2B)
- CHDH (choline dehydrogenase)
- CHD7 (chromodomain helicase DNA binding protein 7)
- SALL4 (spalt like transcription factor 4)
- MYL7 (myosin light chain 7)
- TAMM41 (TAM41 mitochondrial translocator assembly and maintenance homolog)
- RBM24 (RNA binding motif protein 24)
- NPNT (nephronectin)
- NEXMIF (neurite extension and migration factor)
